ENZASTAURIN
Homo sapiens, Probes & Drugs

Targets (83):
- PRKCA (protein kinase C alpha): inhibitor; biochemical pActivity 6.1
- PRKACA (protein kinase cAMP-activated catalytic subunit alpha): biochemical pActivity 6.48
- CLK4 (CDC like kinase 4): biochemical pActivity 5.8
- PHKG1 (phosphorylase kinase catalytic subunit gamma 1): biochemical pActivity 5.38
- PIM3 (Pim-3 proto-oncogene, serine/threonine kinase): biochemical pActivity 5.96
- TNK1 (tyrosine kinase non receptor 1): biochemical pActivity 5.47
- FLT4 (fms related receptor tyrosine kinase 4): biochemical pActivity 5.42
- MAPK15 (mitogen-activated protein kinase 15): biochemical pActivity 7.12
- STK17A (serine/threonine kinase 17a): biochemical pActivity 6.12
- PRKCB (protein kinase C beta): inhibitor, modulator; biochemical pActivity 7.52; drug target
- STK33 (serine/threonine kinase 33): biochemical pActivity 5.31
- PAK3 (p21 (RAC1) activated kinase 3): biochemical pActivity 5.37
- DYRK1B (dual specificity tyrosine phosphorylation regulated kinase 1B): biochemical pActivity 6.0
- RPS6KA5 (ribosomal protein S6 kinase A5): biochemical pActivity 6.43
- PIM1 (Pim-1 proto-oncogene, serine/threonine kinase): biochemical pActivity 6.7
- DMPK (DM1 protein kinase): biochemical pActivity 5.66
- AXL (AXL receptor tyrosine kinase): biochemical pActivity 5.48
- PRKCZ (protein kinase C zeta): biochemical pActivity 6.16
- PIM2 (Pim-2 proto-oncogene, serine/threonine kinase): biochemical pActivity 6.06
- MINK1 (misshapen like kinase 1): biochemical pActivity 5.46
- CLK2 (CDC like kinase 2): biochemical pActivity 6.37
- PRKCQ (protein kinase C theta): biochemical pActivity 6.16
- SLK (STE20 like kinase): biochemical pActivity 5.51
- PRKCE (protein kinase C epsilon): biochemical pActivity 6.96
- CDK16 (cyclin dependent kinase 16): biochemical pActivity 5.28
- CDK2 (cyclin dependent kinase 2): biochemical pActivity 5.3
- CDKL2 (cyclin dependent kinase like 2): biochemical pActivity 5.47
- CLK1 (CDC like kinase 1): biochemical pActivity 6.29
- CDK14 (cyclin dependent kinase 14): biochemical pActivity 5.82
- CAMK2B (calcium/calmodulin dependent protein kinase II beta): biochemical pActivity 5.0
- HIPK1 (homeodomain interacting protein kinase 1): biochemical pActivity 6.0
- MELK (maternal embryonic leucine zipper kinase): biochemical pActivity 5.25
- PDGFRB (platelet derived growth factor receptor beta): biochemical pActivity 5.48
- MAP4K1 (mitogen-activated protein kinase kinase kinase kinase 1): biochemical pActivity 5.75
- TLK1 (tousled like kinase 1): biochemical pActivity 6.29
- HIPK2 (homeodomain interacting protein kinase 2): biochemical pActivity 6.14
- FGFR1 (fibroblast growth factor receptor 1): biochemical pActivity 5.4
- KIT (KIT proto-oncogene, receptor tyrosine kinase): biochemical pActivity 5.62
- GSK3A (glycogen synthase kinase 3 alpha): biochemical pActivity 6.61
- CAMK2G (calcium/calmodulin dependent protein kinase II gamma): biochemical pActivity 5.0
- RPS6KA6 (ribosomal protein S6 kinase A6): biochemical pActivity 7.6
- PRKG1 (protein kinase cGMP-dependent 1): biochemical pActivity 5.96
- PIK3CG (phosphatidylinositol-4,5-bisphosphate 3-kinase catalytic subunit gamma): inhibitor
- STK3 (serine/threonine kinase 3): biochemical pActivity 5.72
- PRKACB (protein kinase cAMP-activated catalytic subunit beta): biochemical pActivity 6.23
- CAMK2D (calcium/calmodulin dependent protein kinase II delta): biochemical pActivity 5.55
- PIP5K1C (phosphatidylinositol-4-phosphate 5-kinase type 1 gamma): biochemical pActivity 5.18
- CDK7 (cyclin dependent kinase 7): biochemical pActivity 5.58
- AKT1 (AKT serine/threonine kinase 1): inhibitor
- RPS6KA2 (ribosomal protein S6 kinase A2): biochemical pActivity 6.66
- MYLK4 (myosin light chain kinase family member 4): biochemical pActivity 6.64
- CDK15 (cyclin dependent kinase 15): biochemical pActivity 5.31
- RPS6KA4 (ribosomal protein S6 kinase A4): biochemical pActivity 5.6
- FLT3 (fms related receptor tyrosine kinase 3): biochemical pActivity 7.14
- BMP2K (BMP2 inducible kinase): biochemical pActivity 5.54
- GSK3B (glycogen synthase kinase 3 beta): biochemical pActivity 8.08
- STK16 (serine/threonine kinase 16): biochemical pActivity 5.6
- GRK7 (G protein-coupled receptor kinase 7): biochemical pActivity 5.89
- CDK3 (cyclin dependent kinase 3): biochemical pActivity 5.96
- HIPK4 (homeodomain interacting protein kinase 4): biochemical pActivity 5.92
- CILK1 (ciliogenesis associated kinase 1): biochemical pActivity 6.17
- PRKAA2 (protein kinase AMP-activated catalytic subunit alpha 2): biochemical pActivity 5.3
- JAK3 (Janus kinase 3): biochemical pActivity 5.77
- MET (MET proto-oncogene, receptor tyrosine kinase): biochemical pActivity 5.32
- TLK2 (tousled like kinase 2): biochemical pActivity 5.85
- GRK1 (G protein-coupled receptor kinase 1): biochemical pActivity 5.77
- CDK9 (cyclin dependent kinase 9): biochemical pActivity 5.89
- MAP3K19 (mitogen-activated protein kinase kinase kinase 19): biochemical pActivity 5.8
- PRKCG (protein kinase C gamma): inhibitor; biochemical pActivity 5.7
- PKN1 (protein kinase N1): biochemical pActivity 5.29
- NUAK2 (NUAK family kinase 2): biochemical pActivity 5.39
- DYRK1A (dual specificity tyrosine phosphorylation regulated kinase 1A): biochemical pActivity 6.8
- RPS6KA1 (ribosomal protein S6 kinase A1): biochemical pActivity 5.8
- PRKCH (protein kinase C eta): biochemical pActivity 6.16
- CAMK2A (calcium/calmodulin dependent protein kinase II alpha): biochemical pActivity 5.0
- AAK1 (AP2 associated kinase 1): biochemical pActivity 5.57
- CAMKK2 (calcium/calmodulin dependent protein kinase kinase 2): biochemical pActivity 5.17
- RPS6KA3 (ribosomal protein S6 kinase A3): biochemical pActivity 7.06
- RPS6KB1 (ribosomal protein S6 kinase B1): biochemical pActivity 5.75
- AKT3 (AKT serine/threonine kinase 3): biochemical pActivity 6.0
- STK26 (serine/threonine kinase 26): biochemical pActivity 5.16
- PRKCD (protein kinase C delta): inhibitor; biochemical pActivity 6.0
- PRKG2 (protein kinase cGMP-dependent 2): biochemical pActivity 6.77
